Organism: Mus musculus
Source: MSigDB 2026.2.Mm, GO biological process

Members (19):
- Apoe (apolipoprotein E)
- Cck (cholecystokinin)
- Cckbr (cholecystokinin B receptor)
- Crh (corticotropin releasing hormone)
- Drd1 (dopamine receptor D1)
- Drd2 (dopamine receptor D2)
- Ephb2 (Eph receptor B2)
- Gja1 (gap junction protein, alpha 1)
- Grp (gastrin releasing peptide)
- Grpr (gastrin releasing peptide receptor)
- Mef2c (myocyte enhancer factor 2C)
- Npas2 (neuronal PAS domain protein 2)
- Nr3c1 (nuclear receptor subfamily 3, group C, member 1)
- Ntsr1 (neurotensin receptor 1)
- Penk (preproenkephalin)
- Prkar1b (protein kinase, cAMP dependent regulatory, type I beta)
- Rag1 (recombination activating 1)
- Shank3 (SH3 and multiple ankyrin repeat domains 3)
- Ucn (urocortin)

Gene list: GOBP_REGULATION_OF_FEAR_RESPONSE
regulation of fear response
Exact source: GO:1903365
